STRAP (Homo sapiens): relations recorded in curated interaction databases

STRAP interacts with AAR2 (BioGRID) [PMID 28515276]; ABCE1 (BioGRID) [PMID 25659154]; ACADM (BioGRID) [PMID 22863883]; ACO1 (BioGRID) [PMID 22863883]; ACTR1B (BioGRID) [PMID 23221635]; ACTR6 (IntAct) [PMID 17353931]; ADRM1 (BioGRID) [PMID 35831314]; AGR2 (BioGRID) [PMID 30575818]; AHCY (IntAct) [PMID 28877994]; AKAP9 (BioGRID) [PMID 23221635]; ATF1 (BioGRID) [PMID 29884807, 35271311]; AXIN1 (BioGRID) [PMID 21502811]; BAP1 (BioGRID) [PMID 35446349]; BARD1 (BioGRID) [PMID 22990118]; BIRC3 (BioGRID) [PMID 30948266]; BMI1 (BioGRID) [PMID 24457600]; BRCA1 (BioGRID) [PMID 26831064]; BTF3 (BioGRID) [PMID 33644029]; C11orf68 (IntAct/BioGRID) [PMID 28514442, 33961781]; CAND1 (IntAct) [PMID 21145461]; CAPZA1 (BioGRID) [PMID 22863883, 35831314]; CAPZA2 (BioGRID) [PMID 22863883]; CAPZB (BioGRID) [PMID 35271311, 35831314]; CARM1 (BioGRID) [PMID 35831314]; CAST (BioGRID) [PMID 35831314].
STRAP interacts with CCDC6 (BioGRID) [PMID 35831314]; CCND2 (BioGRID) [PMID 27371349]; CCNF (BioGRID) [PMID 36114006]; CCT2 (BioGRID) [PMID 29395067]; CCT6B (BioGRID) [PMID 33961781]; CCT7 (BioGRID) [PMID 29395067]; CDC34 (BioGRID) [PMID 29564676]; CDK2AP1 (IntAct/BioGRID) [PMID 28514442, 33961781]; CELF1 (BioGRID) [PMID 29395067]; CFTR (IntAct/BioGRID) [PMID 26618866, 29924966, 36012204]; CHAMP1 (BioGRID) [PMID 35831314]; CHEK2 (IntAct/BioGRID) [PMID 18833288]; CLEC16A (BioGRID) [PMID 36538041]; CNN2 (BioGRID) [PMID 35831314]; COLEC10 (HPRD) [PMID 16236267]; COPS5 (IntAct/BioGRID) [PMID 21145461, 31950832]; CS (BioGRID) [PMID 31536960]; CSDE1 (IntAct/BioGRID) [PMID 26496610, 28514442, 29395067, 33961781, 35831314]; CSNK2A2 (BioGRID) [PMID 35271311]; CTPS1 (BioGRID) [PMID 26344197]; CTTN (IntAct) [PMID 28877994]; CUL3 (IntAct/BioGRID) [PMID 21145461, 35563538]; DAZL (BioGRID) [PMID 29395067]; DDB1 (BioGRID) [PMID 35831314]; DDRGK1 (BioGRID) [PMID 32807901].
STRAP interacts with DDX20 (IntAct/BioGRID) [PMID 24981860, 26496610, 28514442, 29395067, 33961781]; DDX3X (BioGRID) [PMID 29395067]; DIDO1 (BioGRID) [PMID 35831314]; DLD (IntAct/BioGRID) [PMID 29128334]; DNAJA1 (BioGRID) [PMID 35831314]; DOT1L (BioGRID) [PMID 35850772]; DYNC1I2 (BioGRID) [PMID 35831314]; ECI1 (BioGRID) [PMID 31536960]; ECT2 (BioGRID) [PMID 22990118]; EFTUD2 (BioGRID) [PMID 28515276]; EGFR (BioGRID) [PMID 23956138]; EIF1B (IntAct) [PMID 17353931]; EP300 (BioGRID) [PMID 18451878, 30110629, 33742100]; ESR1 (BioGRID) [PMID 33731348]; EZH2 (BioGRID) [PMID 27634302]; FAM120A (BioGRID) [PMID 29395067]; FBXO6 (BioGRID) [PMID 22268729]; FGF11 (BioGRID) [PMID 28027390]; FLNA (BioGRID) [PMID 35831314]; FLNB (BioGRID) [PMID 35831314]; FMR1 (BioGRID) [PMID 29395067]; FUS (BioGRID) [PMID 29884807, 35271311]; FXR1 (BioGRID) [PMID 29395067]; FYTTD1 (BioGRID) [PMID 19836239]; FZR1 (BioGRID) [PMID 33306668].
STRAP interacts with G3BP1 (BioGRID) [PMID 26777405]; GABARAPL2 (IntAct) [PMID 20562859]; GBF1 (BioGRID) [PMID 31519766]; GEMIN2 (IntAct/BioGRID) [PMID 23221635, 24981860, 28514442, 33961781]; GEMIN4 (IntAct/BioGRID) [PMID 24981860, 28514442, 29395067, 33961781]; GEMIN5 (IntAct/BioGRID) [PMID 26496610, 28514442, 33961781, 35831314]; GEMIN6 (IntAct/BioGRID/HPRD) [PMID 15848170, 24981860, 26496610, 28514442, 29395067, 33961781]; GEMIN7 (IntAct/BioGRID/HPRD) [PMID 15848170, 24981860, 26496610, 28514442, 29395067, 33961781]; GEMIN8 (IntAct/BioGRID) [PMID 24981860, 28514442, 29395067, 33961781]; GH1 (IntAct/BioGRID) [PMID 17353931]; GNS (BioGRID) [PMID 35831314]; GPC1 (BioGRID) [PMID 27576135]; GSK3B (IntAct/BioGRID) [PMID 17353931, 21502811]; HDAC1 (BioGRID) [PMID 25483064, 35831314]; HDAC5 (BioGRID) [PMID 21081666]; HDAC6 (BioGRID) [PMID 35676659]; HDLBP (BioGRID) [PMID 36244648]; HLA-B (IntAct) [PMID 17353931]; HNF4A (BIND) [PMID 14988562]; HNRNPA1 (BioGRID) [PMID 25324306, 35831314]; HNRNPF (BioGRID) [PMID 35831314]; HSF1 (BioGRID) [PMID 18451878]; HSPA5 (BioGRID) [PMID 35831314]; HSPA8 (BioGRID) [PMID 35831314]; HTT (IntAct/BioGRID) [PMID 25959826, 32814053].
STRAP interacts with HUS1 (IntAct) [PMID 17353931]; HUWE1 (BioGRID) [PMID 25147182]; IGF2BP1 (BioGRID) [PMID 29395067]; IGF2BP2 (BioGRID) [PMID 29395067]; IKBKE (IntAct) [PMID 17353931]; IMPDH2 (BioGRID) [PMID 35831314]; IPO5 (BioGRID) [PMID 35831314]; JUN (IntAct) [PMID 25609649]; KIF14 (BioGRID) [PMID 31586073]; KIF1B (BioGRID) [PMID 29395067]; KIF5B (BioGRID) [PMID 35831314]; KLF6 (IntAct/BioGRID) [PMID 35140242]; KLF9 (IntAct/BioGRID) [PMID 35140242]; LARP4B (IntAct/BioGRID) [PMID 26496610]; LARP6 (IntAct/BioGRID) [PMID 28514442, 29395067, 33961781]; LIN28A (IntAct) [PMID 34816099]; LRPPRC (BioGRID) [PMID 35831314]; LRRK2 (IntAct/BioGRID) [PMID 31046837]; LSM14A (IntAct/BioGRID) [PMID 28514442]; LUC7L2 (BioGRID) [PMID 35831314]; LUC7L3 (BioGRID) [PMID 35831314]; MAP1B (HPRD) [PMID 16014633]; MAP4 (BioGRID) [PMID 35831314]; MAPT (IntAct) [PMID 35063084]; MAX (BIND) [PMID 12808131].
STRAP interacts with MEN1 (BioGRID) [PMID 35850772]; METTL14 (BioGRID) [PMID 36597993]; MKRN3 (BioGRID) [PMID 32460013]; MOB3C (BioGRID) [PMID 37536630]; MOV10 (BioGRID) [PMID 22658674]; MTRES1 (IntAct/HPRD) [PMID 16169070]; MYC (BioGRID) [PMID 35013218]; MYCN (BioGRID) [PMID 35013218]; MYO6 (BioGRID) [PMID 24981860]; NAA40 (BioGRID) [PMID 33916271]; NAPA (IntAct) [PMID 28877994]; NAPG (IntAct) [PMID 28877994]; NEIL3 (BioGRID) [PMID 35031058]; NEK4 (IntAct/BioGRID) [PMID 25798074]; NFX1 (BioGRID) [PMID 31059266]; NHLRC2 (BioGRID) [PMID 30397336]; NME1 (IntAct/BioGRID) [PMID 17314099]; NME2 (IntAct) [PMID 17353931]; NOS2 (BioGRID) [PMID 23438482]; NOTCH3 (BioGRID) [PMID 21502811]; NPEPPS (BioGRID) [PMID 22939629]; NTRK1 (BioGRID) [PMID 25921289]; NUPR1 (BioGRID) [PMID 32780723]; NXF1 (BioGRID/HPRD) [PMID 16014633, 22658674]; OAT (BioGRID) [PMID 31536960].
STRAP interacts with OFD1 (IntAct/BioGRID) [PMID 26638075]; OTUB1 (BioGRID) [PMID 35831314]; P2RY6 (IntAct/BioGRID) [PMID 30833792]; PARP1 (BioGRID) [PMID 35013556]; PARP2 (BioGRID) [PMID 23221635]; PAXIP1 (BioGRID) [PMID 22990118]; PBLD (BioGRID/HPRD) [PMID 11355021]; PC (IntAct/BioGRID) [PMID 28514442, 33961781]; PCDH7 (BioGRID) [PMID 36762613]; PDPK1 (BioGRID/HPRD) [PMID 16251192, 17916563]; PFN2 (BioGRID) [PMID 24981860]; PHB1 (BioGRID) [PMID 27025967]; PHGDH (IntAct) [PMID 28877994]; PIH1D1 (BioGRID) [PMID 28515276]; PLBD2 (IntAct/BioGRID) [PMID 26496610]; PLCG1 (BioGRID) [PMID 26344197]; PLEKHA4 (BioGRID) [PMID 31091453]; PLEKHA7 (IntAct) [PMID 28877994]; PPT1 (BioGRID) [PMID 26217791]; PRKAB1 (IntAct) [PMID 17353931]; PRKN (BioGRID) [PMID 35256949, 35509820]; PRNP (IntAct/BioGRID) [PMID 29791485, 36543142]; PRRC2C (BioGRID) [PMID 35831314]; PRSS55 (BioGRID) [PMID 26496610]; PSMA4 (BioGRID) [PMID 35831314].
STRAP interacts with PSMB3 (BioGRID) [PMID 35831314]; PSMB6 (BioGRID) [PMID 35831314]; PSMB7 (BioGRID) [PMID 35831314]; PSMD10 (BioGRID) [PMID 35831314]; PSMD3 (BioGRID) [PMID 35831314]; PSMD6 (BioGRID) [PMID 35831314]; PTCH1 (BioGRID) [PMID 26885983]; PTEN (BioGRID) [PMID 31685992]; PTP4A3 (IntAct) [PMID 17353931]; PTPN9 (BioGRID) [PMID 27432908]; PUM1 (BioGRID) [PMID 29395067]; RAF1 (IntAct/BioGRID) [PMID 36244648, 37045861]; RAPH1 (IntAct/BioGRID) [PMID 26496610]; RBBP7 (BioGRID) [PMID 35831314]; RBM39 (BioGRID) [PMID 28302793]; RECQL4 (BioGRID) [PMID 29229926]; RIN3 (IntAct/BioGRID) [PMID 32552912]; RIOK1 (BioGRID) [PMID 21081503]; RIPK2 (BioGRID) [PMID 33961781]; RN7SL1 (BioGRID) [PMID 23221635]; RNF8 (BioGRID) [PMID 35831895]; RNPS1 (IntAct/BioGRID) [PMID 17353931]; RNU1-1 (BioGRID) [PMID 23221635]; RNU2-1 (BioGRID) [PMID 23221635]; RPL22 (BioGRID) [PMID 22939629].
STRAP interacts with RPL24 (BioGRID) [PMID 22939629]; RPN1 (IntAct) [PMID 28877994]; RPRD1B (IntAct/BioGRID) [PMID 28514442, 28877994, 33961781]; RPRD2 (IntAct/BioGRID) [PMID 28514442, 33961781]; RPS20 (BioGRID) [PMID 34079125, 35831314]; RPS27A (BioGRID) [PMID 22939629]; RPSA (IntAct) [PMID 28877994]; RRBP1 (IntAct) [PMID 28877994]; RSPRY1 (IntAct) [PMID 28877994]; RUFY1 (BioGRID) [PMID 36282215]; RUVBL2 (BioGRID) [PMID 35831314]; SAFB (IntAct) [PMID 28877994]; SDC4 (IntAct) [PMID 28877994]; SEC13 (IntAct) [PMID 28877994]; SEC23A (IntAct) [PMID 28877994]; SEC23B (IntAct) [PMID 28877994]; SEC24C (IntAct) [PMID 28877994]; SEH1L (IntAct) [PMID 28877994]; SEMA7A (IntAct) [PMID 28877994]; SEPHS1 (IntAct) [PMID 28877994]; SEPTIN2 (IntAct) [PMID 28877994]; SEPTIN7 (IntAct) [PMID 28877994]; SERBP1 (BioGRID) [PMID 34079125]; SERPINH1 (IntAct) [PMID 28877994]; SET (IntAct) [PMID 28877994].
STRAP interacts with SETD1A (IntAct) [PMID 28877994]; SF1 (IntAct) [PMID 28877994]; SFPQ (IntAct) [PMID 28877994]; SGF29 (IntAct) [PMID 28877994]; SGTA (IntAct) [PMID 25036637, 28877994]; SH3GL1 (IntAct) [PMID 28877994]; SH3KBP1 (IntAct) [PMID 28877994]; SHKBP1 (IntAct) [PMID 28877994]; SIPA1L3 (IntAct) [PMID 28877994]; SLBP (IntAct) [PMID 28877994]; SLX1A (IntAct) [PMID 19596235]; SLX1B (IntAct) [PMID 19596235]; SMAD2 (BioGRID/HPRD) [PMID 10757800]; SMAD3 (BioGRID/HPRD) [PMID 10757800]; SMAD6 (BioGRID/HPRD) [PMID 10757800]; SMAD7 (BioGRID/HPRD) [PMID 9856985, 10757800, 17314099]; SMN1 (IntAct/BioGRID/HPRD) [PMID 15848170, 19928837, 24923560, 24981860, 26496610, 28514442 and 4 more]; SMN2 (IntAct/BioGRID/HPRD) [PMID 15848170, 19928837, 24923560, 24981860, 26496610, 28514442 and 4 more]; SMTN (IntAct) [PMID 28877994]; SMURF1 (BIND/HPRD) [PMID 15761153]; SNRNP70 (IntAct/BioGRID) [PMID 24981860, 28877994, 29802200, 33961781]; SNRPA (BioGRID) [PMID 35271311, 35831314]; SNRPB (IntAct/BioGRID/HPRD) [PMID 15848170, 35271311, 35831314]; SNRPC (BioGRID) [PMID 35271311]; SNRPD1 (BioGRID) [PMID 35831314].
STRAP interacts with SNRPD2 (IntAct/BioGRID/HPRD) [PMID 15848170, 24981860, 35271311, 35831314]; SNRPD3 (IntAct/BioGRID/HPRD) [PMID 15848170, 35831314]; SNRPE (IntAct/BioGRID/HPRD) [PMID 15848170, 24981860, 35831314]; SNRPF (BioGRID) [PMID 24981860, 35271311]; SNW1 (IntAct) [PMID 28877994]; SNX9 (IntAct) [PMID 28877994]; SORBS1 (IntAct) [PMID 28877994]; SORBS2 (IntAct) [PMID 28877994]; SOX2 (BioGRID) [PMID 34732716]; SOX4 (IntAct/BioGRID) [PMID 35140242]; SP1 (BioGRID) [PMID 25483064]; SPINT1 (IntAct) [PMID 28877994]; SPRTN (BioGRID) [PMID 23254330]; SPTAN1 (IntAct) [PMID 28877994]; SPTBN1 (IntAct) [PMID 28877994]; SQSTM1 (IntAct) [PMID 28877994]; SRC (IntAct) [PMID 28877994]; SRRM2 (IntAct) [PMID 28877994]; SRRT (IntAct) [PMID 28877994]; SSR1 (IntAct) [PMID 28877994]; STAU1 (BioGRID) [PMID 36232890]; STIP1 (BioGRID) [PMID 33239621]; STOML2 (IntAct) [PMID 28877994]; STON2 (IntAct) [PMID 28877994]; SUMO2 (BioGRID) [PMID 32786267].
STRAP interacts with SUPT6H (IntAct/BioGRID) [PMID 28514442]; SWSAP1 (IntAct) [PMID 31665741]; SZRD1 (IntAct/BioGRID) [PMID 26496610, 28514442, 29395067, 32296183, 33961781]; TAF1 (BIND) [PMID 12808131]; TAF6 (BioGRID) [PMID 35831314]; TDRD3 (BioGRID) [PMID 29395067]; TGFBR1 (BIND/IntAct/BioGRID/HPRD) [PMID 9856985, 10757800, 15761148, 17314099]; TGFBR2 (BioGRID/HPRD) [PMID 9856985, 10757800]; TGOLN2 (BioGRID) [PMID 35696571]; TIFAB (IntAct) [PMID 32101751]; TLX2 (IntAct/BioGRID) [PMID 35140242]; TNIK (IntAct) [PMID 17353931]; TNIP2 (BioGRID) [PMID 27609421]; TOP3B (BioGRID) [PMID 29395067]; TP53 (IntAct/BioGRID) [PMID 34591612]; TP53BP1 (BioGRID) [PMID 22990118]; TRAF6 (IntAct) [PMID 17353931]; TRIM14 (BioGRID) [PMID 29053956]; TRIM28 (BioGRID) [PMID 35831314]; TRIM67 (BioGRID) [PMID 36215168]; TSN (IntAct/BioGRID) [PMID 28514442, 33961781]; TSNAX (IntAct/BioGRID) [PMID 28514442, 33961781]; TUBA1A (IntAct) [PMID 27291054]; TUBB3 (IntAct) [PMID 27291054]; U2AF2 (BioGRID) [PMID 35831314].
STRAP interacts with UBA6 (BioGRID) [PMID 26344197]; UBE2M (BioGRID) [PMID 28581483]; UFL1 (BioGRID) [PMID 32807901]; UNC93B1 (IntAct/BioGRID) [PMID 30833792]; UPF1 (BioGRID) [PMID 29395067, 35271311]; VCAM1 (IntAct/BioGRID) [PMID 19738201, 22623428]; VCP (BioGRID) [PMID 35562734]; VIRMA (BioGRID) [PMID 29507755]; WDR5 (BioGRID) [PMID 35831314]; WWP2 (BioGRID) [PMID 25071155]; XPO1 (BioGRID) [PMID 26673895]; YWHAZ (BIND) [PMID 10488331]; ZC3HAV1 (BioGRID) [PMID 29395067]; ZFP36L2 (BioGRID) [PMID 29449217]; ZNFX1 (IntAct/BioGRID) [PMID 28514442, 33961781]; ZRANB1 (BioGRID) [PMID 35944360]; ZSWIM7 (IntAct) [PMID 31665741].
STRAP is in a complex with DDX20 (IntAct/CORUM) [PMID 12067652, 14681455, 15120993, 15494309, 17178713, 32485878]; GEMIN2 (IntAct/CORUM) [PMID 12067652, 14681455, 15120993, 15494309, 17178713, 32485878]; GEMIN4 (IntAct/CORUM) [PMID 12067652, 14681455, 15120993, 15494309, 17178713, 32485878]; GEMIN5 (IntAct/CORUM) [PMID 12067652, 14681455, 15120993, 15494309, 17178713, 32485878]; GEMIN6 (IntAct/CORUM) [PMID 12067652, 14681455, 15120993, 15494309, 17178713, 17640873 and 1 more]; GEMIN7 (IntAct/CORUM) [PMID 12067652, 14681455, 15120993, 15494309, 17178713, 17640873 and 1 more]; GEMIN8 (IntAct/CORUM) [PMID 12067652, 14681455, 15120993, 17178713, 32485878]; SMN1 (IntAct/CORUM) [PMID 12067652, 14681455, 15120993, 15494309, 17178713, 32485878]; SMN2 (IntAct/CORUM) [PMID 12067652, 14681455, 15120993, 15494309, 17178713, 32485878]; SNRPA (CORUM) [PMID 15494309]; SNRPB (CORUM) [PMID 15494309, 17178713]; SNRPD1 (CORUM) [PMID 17178713]; SNRPD2 (CORUM) [PMID 17178713]; SNRPD3 (CORUM) [PMID 17178713]; SNRPE (CORUM) [PMID 17178713]; SNRPF (CORUM) [PMID 17178713]; SNRPG (CORUM) [PMID 17178713].